Phenotype: decreased maltase activity
Species: Schizosaccharomyces pombe
Database: PomBase single-locus phenotype annotations
Description: A molecular function phenotype in which the observed rate of maltose alpha-glucosidase (also known as maltase) activity is decreased.
Identifier: FYPO:0001186
Synonyms: decreased maltose alpha-glucosidase activity; reduced maltase activity
Parent terms: is a abnormal maltase activity; is a decreased alpha-glucosidase activity

Genes whose perturbation gives this phenotype (1):
- agl1 (maltose alpha-glucosidase Agl1): agl1-D355E (amino_acid_mutation, Not assayed or wild type, Enzyme assay data) PMID:11298744; agl1-D877N (amino_acid_mutation, Not assayed or wild type, Enzyme assay data) PMID:11298744; agl1-D355N (amino_acid_mutation, Not assayed or wild type, Enzyme assay data) PMID:11298744; 1 more
